Organism: Homo sapiens
Source: Probes & Drugs

Targets (5):
- CA9 (carbonic anhydrase 9): biochemical pActivity 8.04
- CA14 (carbonic anhydrase 14): biochemical pActivity 7.22
- CA1 (carbonic anhydrase 1): biochemical pActivity 4.99
- CA2 (carbonic anhydrase 2): biochemical pActivity 6.98
- CA12 (carbonic anhydrase 12): biochemical pActivity 8.17

Compound: PD181908
